Organism: Homo sapiens
Source: Harmonizome dataset GeneRIF Biological Term Annotations
Set type: biological term
Association: gene-biological term associations from literature-supported statements describing functions of genes
Measurement: association by literature curation

Genes (7):
ADAMTS13, APLN, CRP, IL6, TGFB1, TNF, VWF

Set: cardioversion
